hearing loss, autosomal dominant 90
Homo sapiens, GenCC gene-disease validity submissions

Identifier: MONDO:0958232

Genes (1):
- MYO3A (myosin IIIA): moderate (autosomal dominant, Ambry Genetics); moderate (autosomal dominant, PanelApp Australia) PMID:21165622 PMID:23990876
